Organism: Danio rerio
Source: Alliance of Genome Resources curated wild-type expression
Aspect: zebrafish anatomy

Genes expressed here (10):
- adcyap1a (adenylate cyclase activating polypeptide 1a): (Adult, immunohistochemistry) PMID:19235874
- dmrta2 (DMRT like family A2): (Hatching:Long-pec, RNA in situ) PMID:25489906
- drd2a (dopamine receptor D2a): (Adult, RNA in situ) PMID:23295741
- drd2b (dopamine receptor D2b): (Adult, RNA in situ) PMID:23295741
- drd2l (dopamine receptor D2 like): (Adult, RNA in situ) PMID:23295741
- kiss1ra (KISS1 receptor a): (Adult, immunohistochemistry) PMID:31471710
- pomca (proopiomelanocortin a): (Larval:Day 5, RNA in situ) PMID:26169937; (Hatching:Long-pec, RNA in situ) PMID:21249182; 4 more
- prl (prolactin): (Hatching:Long-pec, RNA in situ) PMID:25489906; (Hatching:Long-pec, RNA in situ) PMID:21249182; 4 more
- tbx19 (T-box transcription factor 19): (Hatching:Long-pec, RNA in situ) PMID:25489906; (Hatching:Long-pec, RNA in situ) PMID:21536883
- tnksb (tankyrase, TRF1-interacting ankyrin-related ADP-ribose polymerase b): (Larval:Day 5, RNA in situ) PMID:26169937

Further genes annotated to more specific terms (2):
pomcb pcna

Structure: rostral pars anterior
Rostral portion of pars anterior of the adenohypophysis where corticotropes and lactotropes localize.
Identifier: ZFA:0005580
Synonyms: rostral pars distalis
Parent terms: is a anatomical entity; is a portion of tissue; part of pars anterior
Child terms with annotated genes: prolactin secreting cell (1); adrenocorticotropic hormone secreting cell (4)
